GO term: fatty acid elongation, saturated fatty acid
Species: Sus scrofa
Database: Gene Ontology annotations
Description: Elongation of a saturated fatty acid chain.
Identifier: GO:0019367
Parent terms: is a fatty acid elongation
Aspect: biological process
Evidence codes: IBA biological aspect of ancestor; IEA electronic annotation

Genes annotated directly (2):
- ELOVL7 (ELOVL fatty acid elongase 7): involved in, IEA
- ELOVL3 (ELOVL fatty acid elongase 3): involved in, IEA

Genes annotated directly: involved in, IEA; IBA (5):
ELOVL1, ELOVL5, ELOVL4, ELOVL2, ELOVL6
